positive regulation of cholesterol storage
Xenopus tropicalis, Gene Ontology annotations

Any process that increases the rate or extent of cholesterol storage. Cholesterol storage is the accumulation and maintenance in cells or tissues of cholesterol, cholest-5-en-3 beta-ol, the principal sterol of vertebrates and the precursor of many steroids, including bile acids and steroid hormones.

Identifier: GO:0010886
Parent terms: is a positive regulation of lipid storage; is a regulation of cholesterol storage
Regulates: positively regulates cholesterol storage
Aspect: biological process
Evidence codes: IBA biological aspect of ancestor

Genes annotated directly (2):
- msr1 (macrophage scavenger receptor 1): involved in, IBA
- srebf2 (sterol regulatory element binding transcription factor 2): involved in, IBA
